GO term: negative regulation of endocytosis
Species: Bos taurus
Database: Gene Ontology annotations
Description: Any process that stops, prevents, or reduces the frequency, rate or extent of endocytosis.
Identifier: GO:0045806
Synonyms: down regulation of endocytosis; down-regulation of endocytosis; downregulation of endocytosis
Parent terms: is a regulation of endocytosis; is a negative regulation of transport; is a negative regulation of cellular component organization
Regulates: negatively regulates endocytosis
Child terms with annotated genes: negative regulation of receptor-mediated endocytosis (10); negative regulation of pinocytosis (2); negative regulation of phagocytosis (6); negative regulation of caveolin-mediated endocytosis (2)
Aspect: biological process
Evidence codes: IEA electronic annotation

Genes annotated directly: involved in, IEA (4):
- SCAMP5 (secretory carrier membrane protein 5)
- EPHA3 (EPH receptor A3)
- NOC4L (nucleolar complex associated 4 homolog)
- LRSAM1 (leucine rich repeat and sterile alpha motif containing 1)

Further genes annotated to more specific terms (18):
- ADIPOQ (adiponectin, C1Q and collagen domain containing)
- ANKRD13A (ankyrin repeat domain 13A)
- ANKRD13B (ankyrin repeat domain 13B)
- ANKRD13D (ankyrin repeat domain 13D)
- APOC2 (apolipoprotein C2)
- DYSF (dysferlin)
- LRPAP1 (LDL receptor related protein associated protein 1)
- NR1H3 (nuclear receptor subfamily 1 group H member 3)
- PICALM (phosphatidylinositol binding clathrin assembly protein)
- PIP4P2 (phosphatidylinositol-4,5-bisphosphate 4-phosphatase 2)
- PROM2 (prominin 2)
- PRTN3 (proteinase 3)
- RACK1 (receptor for activated C kinase 1)
- SDCBP (syndecan binding protein)
- SNX3 (sorting nexin 3)
- UBQLN2 (ubiquilin 2)
- UNC119 (unc-119 lipid binding chaperone)
- WDR54 (WD repeat domain 54)
